# Parathyroid Gland Adenocarcinoma

Organism: Homo sapiens
Source: Harmonizome dataset DisGeNET Gene-Disease Associations
Set type: disease
Association: gene-disease associations curated from genetic association studies
Measurement: genetic association by data aggregation from genome-wide association and other genetic association studies

Genes (61):
- CHGA (chromogranin A)
- AKR1C3 (aldo-keto reductase family 1 member C3)
- CASR (calcium sensing receptor)
- AKT1 (AKT serine/threonine kinase 1)
- MEN1 (menin 1)
- PTH (parathyroid hormone)
- CTNNB1 (catenin beta 1)
- PIK3CB (phosphatidylinositol-4,5-bisphosphate 3-kinase catalytic subunit beta)
- RB1 (RB transcriptional corepressor 1)
- UCHL1 (ubiquitin C-terminal hydrolase L1)
- VCAM1 (vascular cell adhesion molecule 1)
- FGFR1 (fibroblast growth factor receptor 1)
- ANXA2 (annexin A2)
- GSK3B (glycogen synthase kinase 3 beta)
- PTEN (phosphatase and tensin homolog)
- RET (ret proto-oncogene)
- PIK3CG (phosphatidylinositol-4,5-bisphosphate 3-kinase catalytic subunit gamma)
- LGALS3 (galectin 3)
- EIF4EBP3 (eukaryotic translation initiation factor 4E binding protein 3)
- GCM2 (GCM transcription factor 2)
- FGFR3 (fibroblast growth factor receptor 3)
- ROS1 (ROS proto-oncogene 1, receptor tyrosine kinase)
- MKI67 (marker of proliferation Ki-67)
- MTOR (mechanistic target of rapamycin kinase)
- BRCA2 (BRCA2 DNA repair associated)
- MIB1 (MIB E3 ubiquitin protein ligase 1)
- CCND1 (cyclin D1)
- BIRC6 (baculoviral IAP repeat containing 6)
- PTHLH (parathyroid hormone like hormone)
- TSC1 (TSC complex subunit 1)
- MYC (MYC proto-oncogene, bHLH transcription factor)
- KRT19 (keratin 19)
- SST (somatostatin)
- NTRK1 (neurotrophic receptor tyrosine kinase 1)
- SFRP1 (secreted frizzled related protein 1)
- KCNA3 (potassium voltage-gated channel subfamily A member 3)
- EZH2 (enhancer of zeste 2 polycomb repressive complex 2 subunit)
- PRUNE2 (prune homolog 2 with BCH domain)
- TERT (telomerase reverse transcriptase)
- IDH1 (isocitrate dehydrogenase (NADP(+)) 1)
- MMP2 (matrix metallopeptidase 2)
- APC (APC regulator of Wnt signaling pathway)
- LRP5 (LDL receptor related protein 5)
- CDC73 (cell division cycle 73)
- SDHA (succinate dehydrogenase complex flavoprotein subunit A)
- THRAP3 (thyroid hormone receptor associated protein 3)
- PIK3CD (phosphatidylinositol-4,5-bisphosphate 3-kinase catalytic subunit delta)
- HMOX1 (heme oxygenase 1)
- CD68 (CD68 molecule)
- SMUG1 (single-strand-selective monofunctional uracil-DNA glycosylase 1)
- PTMS (parathymosin)
- PCNA (proliferating cell nuclear antigen)
- CD274 (CD274 molecule)
- PIK3CA (phosphatidylinositol-4,5-bisphosphate 3-kinase catalytic subunit alpha)
- APOB (apolipoprotein B)
- APP (amyloid beta precursor protein)
- TP53 (tumor protein p53)
- CDKN2C (cyclin dependent kinase inhibitor 2C)
- CDKN1B (cyclin dependent kinase inhibitor 1B)
- BAX (BCL2 associated X, apoptosis regulator)
- ERBB2 (erb-b2 receptor tyrosine kinase 2)

Link: https://www.disgenet.org/browser/0/1/0/C0687150
